rno04664 Fc epsilon RI signaling pathway
Rattus norvegicus, miEAA, miRWalk Pathways mature

microRNAs (5):
- rno-miR-338-3p
- rno-miR-375-3p
- rno-miR-384-5p
- rno-miR-24-3p
- rno-miR-290
